Organism: Homo sapiens
Source: CellMarker 2.0
Tissue: Breast
Condition: Breast cancer

Marker genes (2):
- CHKA (choline kinase alpha): reported as CK; experiment (PMID 30361447)
- EPCAM (epithelial cell adhesion molecule): experiment (PMID 30361447)

Cell type: Epithelial cell, Breast, Breast cancer
Cell Ontology: CL:0000066
Papers: Homophilic CD44 Interactions Mediate Tumor Cell Aggregation and Polyclonal Metastasis in Patient-Derived Breast Cancer Models. Cancer discovery 2019 (PMID 30361447)
